Organism: Homo sapiens
Source: GenCC gene-disease validity submissions

Genes (1):
- SLC25A42 (solute carrier family 25 member 42): moderate (autosomal recessive, Ambry Genetics); strong (autosomal recessive, Labcorp Genetics (formerly Invitae)) PMID:26541337 PMID:29327420; strong (autosomal recessive, PanelApp Australia) PMID:26541337 PMID:29327420; strong (autosomal recessive, G2P) PMID:26541337 PMID:29327420

Disease: metabolic crises, recurrent, with variable encephalomyopathic features and neurologic regression
Identifier: MONDO:0032736
